Organism: Dictyostelium discoideum
Source: Gene Ontology annotations
Aspect: biological process
Evidence codes: IBA biological aspect of ancestor

Genes annotated directly: involved in, IBA (7):
DDB_G0278587, DDB_G0284147, H3a, H3b, H3c, H3v1, H3v2

Further genes annotated to more specific terms (3):
DDB_G0289421 DDB_G0291285 DDB_G0291896

GO term: kinetochore assembly
The aggregation, arrangement and bonding together of a set of components to form the kinetochore, a multisubunit complex that is located at the centromeric region of DNA and provides an attachment point for the spindle microtubules.
Identifier: GO:0051382
Parent terms: is a kinetochore organization; is a protein-containing complex assembly; is a membraneless organelle assembly
Child terms with annotated genes: CENP-A containing chromatin assembly (3)
